# regulation of T cell antigen processing and presentation

Organism: Homo sapiens
Source: Gene Ontology annotations
Aspect: biological process
Evidence codes: IMP mutant phenotype

Any process that modulates the frequency, rate, or extent of T cell antigen processing and presentation.

Genes annotated directly (1):
- WAS (WASP actin nucleation promoting factor): involved in, IMP PMID:22804504

Identifier: GO:0002625
Synonyms: regulation of T lymphocyte antigen processing and presentation; regulation of T-cell antigen processing and presentation; regulation of T-lymphocyte antigen processing and presentation
Parent terms: is a regulation of antigen processing and presentation; is a regulation of T cell mediated immunity
Regulates: regulates T cell antigen processing and presentation
